# positive regulation of ATP-dependent microtubule motor activity, plus-end-directed (GO:2000582)

Organism: Drosophila melanogaster
Source: FlyEnrichr library GO Biological Process 2018
Set type: genes annotated to a Gene Ontology biological process

Genes (10):
- Cdlc2 (Cytoplasmic dynein light chain 2)
- CG13074 (uncharacterized protein)
- CG8407 (uncharacterized protein)
- ctp (cut up)
- Sdic1 (Sperm-specific dynein intermediate chain 1)
- Sdic2 (Sperm-specific dynein intermediate chain 2)
- Sdic3 (Sperm-specific dynein intermediate chain 3)
- Sdic4 (Sperm-specific dynein intermediate chain 4)
- SdicC (Sperm-specific dynein intermediate chain C)
- sw (short wing)
